Color Blindness, Acquired
Homo sapiens, DisGeNET, curated associations

UMLS: C0155018
Class: Disease or Syndrome

Associated genes (5):
- CNGA3 (cyclic nucleotide gated channel subunit alpha 3): score 0.30; CTD; 1 papers
- GNAT2 (G protein subunit alpha transducin 2): score 0.30; CTD; 1 papers
- PDE6H (phosphodiesterase 6H): score 0.30; CTD; 1 papers
- ATF6 (activating transcription factor 6): score 0.30; CTD; 1 papers
- CNGB3 (cyclic nucleotide gated channel subunit beta 3): score 0.30; CTD; 1 papers
